Organism: Homo sapiens
Source: ChEA3 tissue library, ovary
Content: genes co-expressed with the factor in samples of this tissue

Co-expressed genes (300):
IL36G, KRTAP4-11, AC004951.5, KRT27, BX255923.2, KRTAP4-12, RP3-334F4.2, RPS4Y2, RP11-221H10.2, AC139143.2, NPM1P36, TMPRSS11E, ACTG1P21, GJB4, MYL12BP3, VGLL1, UPK3BL1, RPS26P2, KRTAP4-9, GJB5, AC093166.1, ZFAND2A, CXCL1, RP11-371E8.2, C6orf52,
CTD-2347I17.1, AC007389.2, TGM5, RPL5P15, IL36RN, RP11-33A14.3, RP11-447H19.1, POLR2J3, FTH1P1, CTC-448F2.3, RP11-159H3.1, NPM1P34, UBBP5, RP11-255I10.1, RPS15AP3, AC006445.6, SLC25A5P4, RPL5P25, MYC, TEX30, RP11-18O11.2, B4GALT4, HSPE1P9, RFPL3, RPL21P71,
ACTBP9, NPM1P47, KRTAP4-6, ACTBP2, RP11-44N17.1, CTD-2063L20.1, RPL35AP19, RPL30P12, HSPA8P14, EEF1E1, AC037482.2, GPR87, RP11-272G22.2, SSU72P1, NPM1P18, GAPDHP25, GAPDHP73, KRTAP3-1, DNAJA1P3, ATP5MC2P1, HSPD1P8, NPM1P50, CYB5AP4, GAPDHP63, AC074117.13,
OVOL1, RPL3P11, PPIAP28, AC073465.3, IL1RN, RP11-399N22.3, RPL31P1, RPL7P27, GAPDHP51, RP11-77G22.2, SLC39A2, RP11-166J22.1, RAB9A, CCT7P2, RP11-488L18.1, MT1X, SAT1, CYCSP33, RPS3AP50, TM4SF19-DYNLT2B, SUB1P3, UBA52P3, RP11-281J9.1, ACTG1P14, COQ10B,
RPL18AP8, ACTB, AC009414.1, BCL10, RP11-399D15.1, BRIX1, RPL31P41, DNAJB1P1, RP1-146I3.1, GPN1, LDAF1, SEPTIN7P4, ACTBP1, RP11-229M1.2, MRPS18BP2, CTC-431G16.3, POLR1F, TUBA4A, ALDOAP2, CTH, KRT14, CD82, GAPDHP64, MAGEB1, AC000081.2,
TECRP2, MICB, MRPL36, CCL7, RPL36P16, RP11-815N9.2, RPL35AP33, RP11-497K15.1, CYCSP25, PPIAP21, AC097713.5, RP11-851M3.1, NPM1P42, RP3-406A7.3, RP11-407P2.1, TGIF1, SLC25A5P2, DUSP10, C3orf52, ACTBP11, RPL5P28, AC099535.4, PMAIP1, COX14, ATP5MGP3,
ARL6IP1P1, RAB38, CTD-2345M20.2, AC093142.2, RPL34P23, GAPDHP29, CCT5P2, EFNA1, TFB2M, AGR3, RP11-170N16.1, RPL15P1, RP11-555K12.2, CTD-2410N18.1, RP11-515E23.1, RP13-926M18.1, TMSB4XP2, RND3, DHRS9, RP11-64K7.1, RP5-1097F14.1, AC009502.1, DNAJB6, ACTBP14, SLC12A8,
XXBAC-BPG248L24.12, TMEM208, AC093107.7, NCOR1P3, ADGRF4, CTD-2503O16.3, MTCO2P2, CXCL8, ACTBL2, AC006483.5, MED10, RP11-108B14.4, AC004692.5, CXCL1P1, CTD-3193K9.1, EIF3LP3, RP11-38C17.1, SERHL2, CD83, RPS15AP5, RAMAC, NHEJ1, RPL5P31, GAPDHP58, RTCB,
PSCA, NDUFV2P1, FTH1P16, RPL21P104, RPP40, CTSLP1, RP11-270L13.1, DNAJB1, NDUFA6, MRPL39, RPL21P132, RP11-485C11.1, CRYM, RP11-435P24.2, NAA20, RP5-1068B5.1, CAPG, IL17C, H3-5, AC108039.1, ZSCAN12P1, DGUOK, AL022237.3, RP11-1018J11.1, RP11-346D6.4,
CXorf58, RP11-622O11.5, BPGM, DNAJB4, UQCR10, AC018880.2, SEM1, RP11-402J6.3, DAMA-236L13.20, RP11-220D10.1, OCIAD2, RP11-147K6.2, TRIM16, RPS15AP25, RPL21P10, CALB1, RP11-332G1.1, MRPS11P1, HSPE1-MOB4, NAMPTP1, LITAF, FCF1P6, TZMP1, S100A11, TM4SF1,
RP11-416L21.2, RANP5, CRYAB, MTHFD2P6, MRPS16P2, GPR160, KRTAP1-3, RBX1, MTHFD2L, PMS2P1, AP000797.1, ALDOA, LSM6, PSMB5, RP11-886H22.1, SNX5P1, AC104978.1, RP11-520P18.1, GAPDHP74, ACTG1P19, PAK1IP1, TGDS, RP1-261G23.4, RPL5P23, GDPD3,
TMEM60, EVA1A, RP11-92C4.4, SUCLA2, RPSAP28, YPEL5, RP11-307I14.2, CTB-167G5.3, DSTNP5, RP11-48B3.2, TMEM216, CTSV, RP1-199J3.5, CHCHD5, ZNF114, KRT18P42, RP11-70F11.2, PFN1P10, UBE2L3, RPL3P3, NPM1P4, PTS, GAPDHP45, RP11-440K22.1, RP11-356M20.1

Transcription factor: DLX5 (distal-less homeobox 5)
